Therapeutic Target Database, clinical trial target

Drugs by highest clinical status
Phase 2: BMS-936557; NI-0801; MDX-1100; Anti-IP10; JT02 (inhibitor)
Phase 1: NG-641
Investigative: N-Methylleucine (inhibitor)

Function: Pro-inflammatory cytokine that is involved in a wide variety of processes such as chemotaxis, differentiation, and activation of peripheral immune cells, regulation of cell growth, apoptosis and modulation of angiostatic effects. Plays thereby an important role during viral infections by stimulating the activation and migration of immune cells to the infected sites (By similarity). Mechanistically, binding of CXCL10 to the CXCR3 receptor activates G protein-mediated signaling and results in downstream activation of phospholipase C-dependent pathway, an increase in intracellular calcium production and actin reorganization. In turn, recruitment of activated Th1 lymphocytes occurs at sites of inflammation. Activation of the CXCL10/CXCR3 axis plays also an important role in neurons in response to brain injury for activating microglia, the resident macrophage population of the central nervous system, and directing them to the lesion site. This recruitment is an essential element for neuronal reorganization (By similarity).
Class: Cytokine: CXC chemokine
Synonyms: Small-inducible cytokine B10; SCYB10; IP-10; INP10; Gamma-IP10; 10 kDa interferon gamma-induced protein
Gene: CXCL10
Target: C-X-C motif chemokine 10 (CXCL10)
